allantois blood vessel
Mus musculus, Alliance of Genome Resources curated wild-type expression

Identifier: EMAPA:31860
Parent terms: is a extraembryonic blood vessel; part of allantois
Aspect: anatomical structure

Genes expressed here (6):
- Asb4 (ankyrin repeat and SOCS box-containing 4): (TS15, RNA in situ) PMID:17636018
- Cd34 (CD34 antigen): (TS13, immunohistochemistry) PMID:9310481
- Kdr (kinase insert domain protein receptor): (TS15, RNA in situ) PMID:10209122
- Pecam1 (platelet/endothelial cell adhesion molecule 1): (TS13, immunohistochemistry) PMID:28389228
- Tie1 (tyrosine kinase with immunoglobulin-like and EGF-like domains 1): (TS13, RNA in situ) PMID:1384789
- Vwf (Von Willebrand factor): (TS13, immunohistochemistry) PMID:1384789
